# GO0007625 grooming behavior

Organism: Homo sapiens
Source: miEAA, miRWalk GO mature

microRNAs (18):
hsa-let-7b-5p hsa-miR-10a-5p hsa-miR-15b-5p hsa-miR-16-5p hsa-miR-193b-3p hsa-miR-196a-5p hsa-miR-196b-5p hsa-miR-26b-5p hsa-miR-29a-3p hsa-miR-29c-3p hsa-miR-30c-5p hsa-miR-320a-3p hsa-miR-324-3p hsa-miR-335-5p hsa-miR-339-5p hsa-miR-34a-5p hsa-miR-484 hsa-miR-504-5p
